OVTOKO
Homo sapiens, Harmonizome dataset Sanger Dependency Map Cancer Cell Line Proteomics

cell line derived from Ovarian Carcinoma Metastasis (Cell Model Passports, SIDM00425)

Link: https://cellmodelpassports.sanger.ac.uk/passports/SIDM00425
Set type: cell line
Association: gene-cell line associations by differential expression of genes across cell lines
Measurement: protein expression by mass spectrometry

Higher abundance (99):
MIEF1, MAP2, HEBP1, LONP2, RBM26, LRRC59, C2orf76, MON2, NOP53, RAB6A, OTUD7B, MAVS, PML, SNX18, SOAT1, LAMTOR5, WDR91, SVIL, NOL9, ECI1, SLC35F6, GLS, VCL, RNF185, PTPRJ,
ASCC3, TTYH3, SLC25A13, MYH11, MCU, PADI1, GDA, EYA3, PFKP, STS, TBC1D20, UBE2Z, PYM1, RSRC2, RRAS2, LIMCH1, ALDH6A1, CSRP2, FAM89A, ANXA4, HSPA2, EXOC1, OSBPL3, MRPS10, VTI1B,
PSPH, DTX4, SOD2, GNAI1, CDKN2AIP, DIAPH2, PPME1, MAN2B1, IL18R1, RRN3, INA, SDE2, CAT, LRRC27, ATG5, TRIOBP, TYK2, TSPAN3, ACY1, GGA3, EPDR1, SLC20A1, PRPS1, LAMC1, ICAM3,
BLOC1S3, GLUD1, PLCB3, LOC105375357, GNS, STAT1, QPRT, EPS15L1, EPS8L2, CHST9, CDCA5, APOL2, ETHE1, ABHD6, BIRC6, CD276, ANKH, ARHGAP1, CPD, HMOX2, UXS1, DDA1, NPC1, PRODH

Lower abundance (98):
- INPP5F (inositol polyphosphate-5-phosphatase F)
- GABPA (GA binding protein transcription factor subunit alpha)
- SNX30 (sorting nexin family member 30)
- PPP1R8 (protein phosphatase 1 regulatory subunit 8)
- ZFP91 (ZFP91 zinc finger protein, atypical E3 ubiquitin ligase)
- PEX26 (peroxisomal biogenesis factor 26)
- CUL4A (cullin 4A)
- CTSS (cathepsin S)
- ABCB10 (ATP binding cassette subfamily B member 10)
- TRIP13 (thyroid hormone receptor interactor 13)
- ABCC5 (ATP binding cassette subfamily C member 5)
- COG2 (component of oligomeric golgi complex 2)
- OBSL1 (obscurin like cytoskeletal adaptor 1)
- AKT1S1 (AKT1 substrate 1)
- FUBP3 (far upstream element binding protein 3)
- RBM47 (RNA binding motif protein 47)
- PPIE (peptidylprolyl isomerase E)
- FKBP7 (FKBP prolyl isomerase 7)
- ZW10 (zw10 kinetochore protein)
- NUP188 (nucleoporin 188)
- BLM (BLM RecQ like helicase)
- CLN6 (CLN6 transmembrane ER protein)
- NUP62 (nucleoporin 62)
- UCK2 (uridine-cytidine kinase 2)
- KIF22 (kinesin family member 22)
- TIMM17A (translocase of inner mitochondrial membrane 17A)
- PCM1 (pericentriolar material 1)
- MSRB3 (methionine sulfoxide reductase B3)
- LDAH (lipid droplet associated hydrolase)
- ARPC5L (actin related protein 2/3 complex subunit 5 like)
- POLR2E (RNA polymerase II, I and III subunit E)
- WDR70 (WD repeat domain 70)
- STRBP (spermatid perinuclear RNA binding protein)
- FAM91A1 (family with sequence similarity 91 member A1)
- LOC105374608 (uncharacterized LOC105374608)
- COX7A2L (cytochrome c oxidase subunit 7A2 like)
- CWC22 (CWC22 spliceosome associated protein)
- ANK3 (ankyrin 3)
- C19orf25 (chromosome 19 open reading frame 25)
- DAXX (death domain associated protein)
- FAM114A2 (family with sequence similarity 114 member A2)
- SMARCC1 (SWI/SNF related BAF chromatin remodeling complex subunit C1)
- BCL11A (BCL11 transcription factor A)
- FBXO7 (F-box protein 7)
- POLE4 (DNA polymerase epsilon 4, accessory subunit)
- PDS5A (PDS5 cohesin associated factor A)
- CES1 (carboxylesterase 1)
- DPP4 (dipeptidyl peptidase 4)
- WSCD1 (WSC domain sialate O sulfotransferase 1)
- PSMD10 (proteasome 26S subunit, non-ATPase 10)
- ATP2A1 (ATPase sarcoplasmic/endoplasmic reticulum Ca2+ transporting 1)
- SMARCB1 (SWI/SNF related BAF chromatin remodeling complex subunit B1)
- CCNA2 (cyclin A2)
- GNPDA1 (glucosamine-6-phosphate deaminase 1)
- GTF3C2 (general transcription factor IIIC subunit 2)
- STX18 (syntaxin 18)
- FXN (frataxin)
- MYO15A (myosin XVA)
- EEFSEC (eukaryotic elongation factor, selenocysteine-tRNA specific)
- PPCDC (phosphopantothenoylcysteine decarboxylase)
- UBE2D3 (ubiquitin conjugating enzyme E2 D3)
- PIGO (phosphatidylinositol glycan anchor biosynthesis class O)
- DIMT1 (DIM1 rRNA methyltransferase and ribosome maturation factor)
- ETV6 (ETS variant transcription factor 6)
- KANK1 (KN motif and ankyrin repeat domains 1)
- LENG1 (leukocyte receptor cluster member 1)
- ZSWIM8 (zinc finger SWIM-type containing 8)
- CDK5 (cyclin dependent kinase 5)
- CLIP2 (CAP-Gly domain containing linker protein 2)
- XPO5 (exportin 5)
- PARD3 (par-3 family cell polarity regulator)
- SNAP23 (synaptosome associated protein 23)
- STRIP1 (striatin interacting protein 1)
- DCPS (decapping enzyme, scavenger)
- UMPS (uridine monophosphate synthetase)
- XPOT (exportin for tRNA)
- PSMG2 (proteasome assembly chaperone 2)
- RFC5 (replication factor C subunit 5)
- NXF1 (nuclear RNA export factor 1)
- GTF3C4 (general transcription factor IIIC subunit 4)
- METTL1 (methyltransferase 1, tRNA methylguanosine)
- UTP15 (UTP15 small subunit processome component)
- SPC25 (SPC25 component of NDC80 kinetochore complex)
- NHERF1 (NHERF family PDZ scaffold protein 1)
- ERGIC2 (ERGIC and golgi 2)
- POLR2L (RNA polymerase II, I and III subunit L)
- IGHG1 (immunoglobulin heavy constant gamma 1 (G1m marker))
- DHX8 (DEAH-box helicase 8)
- PEX19 (peroxisomal biogenesis factor 19)
- MED6 (mediator complex subunit 6)
- SMC2 (structural maintenance of chromosomes 2)
- TEX2 (testis expressed 2)
- TCF12 (transcription factor 12)
- SFSWAP (splicing factor SWAP)
- FCF1 (FCF1 rRNA-processing protein)
- NOL11 (nucleolar protein 11)
- LEO1 (LEO1 component of Paf1/RNA polymerase II complex)
- POLD1 (DNA polymerase delta 1, catalytic subunit)
